GO term: protein kinase A regulatory subunit binding
Species: Arabidopsis thaliana
Database: Gene Ontology annotations
Description: Binding to one or both of the regulatory subunits of protein kinase A.
Identifier: GO:0034237
Synonyms: PKA regulatory subunit binding
Parent terms: is a protein kinase A binding
Aspect: molecular function
Evidence codes: IBA biological aspect of ancestor

Genes annotated directly: enables, IBA (5):
- SCAR2 (SCAR homolog 2)
- WAVE5 (SCAR family protein)
- WAVE2 (SCAR family protein)
- AT2G34150 (SCAR family protein)
- SCAR4 (SCAR family protein 4)
